Organism: Homo sapiens
Source: Enrichr library Rare Diseases AutoRIF ARCHS4 Predictions
Set type: genes associated with a disease
Resource: https://amp.pharm.mssm.edu/geneshot/

Genes (200):
ABCA2 ADAM11 ADCY1 ADGRB2 ADGRL1 AGAP1 AGAP2 AK5 ANK2 APBA1 APBB1 APLP1 ARNT2 ASPNAT ATP1A3 ATP2B2 ATP6V0A1 ATP9A B3GAT1 BRSK1 BRSK2 BSN CA11 CABP1 CADM3
CADM4 CALM1 CALM3 CALY CAMK2A CAMK2B CAMK2N1 CASKIN1 CDK5R2 CELF3 CEND1 CHD5 CHN1 CHRM1 CLIP3 CLSTN3 CNTN1 CPE CPLX1 CPLX2 CTIF CTNND2 DCLK1 DIRAS1 DIRAS2
DLG4 DLGAP1 DNAJB2 DNAJC6 DNM1 DOCK3 DUSP8 DYNLL2 ELAVL3 ENO2 EPB41L1 FAIM2 FAM131B FAM163B FAM168A FBXL16 GABBR1 GABRD GAS7 GDI1 GNAO1 GNB1 GRIN1 GRIN2A HCN2
HPCAL4 IDS IQSEC3 JPH3 JPH4 KCNA2 KCNC1 KCNJ4 KCNJ9 KCNQ2 KIAA0513 KIF1A KIF1B KIF3C KIF5A KIF5C LGI3 LMTK3 LONRF2 LYNX1 MAP1A MAP2 MAP3K10 MAPK8IP1 MAPK8IP2
MAPRE3 MAPT MTURN NAPB NCAM1 NCDN NCS1 NDFIP1 NDRG4 NFASC NGEF NMNAT2 NPTXR NRXN2 NSG2 NYAP1 OLFM1 PACSIN1 PAFAH1B1 PALM PCSK1N PDZD4 PEX5L PHF24 PHYHIP
PIANP PNMA2 PNMA8B PPFIA3 PPP2R2C PPP2R5B PPP3CB PPP3R1 PREPL PRKAR1B PRRT2 PSD PTPN5 PTPRN2 RAB3A RAB3C RAB6B RAP1GAP RAPGEF4 RASGRF1 RBFOX1 RIMS3 RP5-1187M17.10 RPH3A RTN4
RUNDC3A SCAMP5 SCN2A SCN3B SEPTIN3 SEPTIN4 SEPTIN5 SEZ6L2 SLC12A5 SLC17A7 SLC1A2 SLC22A17 SLC25A23 SLC6A17 SLC8A2 SNAP25 SNAP91 SNCB SNPH SPTAN1 SPTBN4 SRCIN1 ST8SIA3 STMN3 STX1A
STX1B STXBP1 SULT4A1 SV2A SV2B SYN1 SYN2 SYNGR1 SYP SYT1 SYT11 SYT7 THRA TMEM151A TMEM151B TMEM59L TMOD2 TPPP TSPAN7 TUBB4A UNC13A VAMP2 VSNL1 YWHAG YWHAH

Gene list: Mental retardation X-linked syndromic 7
